Relations of Homo sapiens HMGN5 in curated interaction databases, through Pathway Commons

HMGN5 interacts with ACLY (BioGRID) [PMID 35271311]; APOBEC3C (BioGRID) [PMID 35271311]; ARHGEF19 (IntAct/BioGRID) [PMID 32203420]; ASXL2 (BioGRID) [PMID 35271311]; ATAD2 (BioGRID) [PMID 35271311]; ATAD2B (BioGRID) [PMID 35271311]; ATG13 (BioGRID) [PMID 35271311]; BANF1 (BioGRID) [PMID 35271311]; BARD1 (BioGRID) [PMID 35271311]; BASP1 (BioGRID) [PMID 26344197]; BAZ1A (BioGRID) [PMID 35271311]; BAZ1B (BioGRID) [PMID 35271311]; BMI1 (BioGRID) [PMID 35271311]; BRCA1 (BioGRID) [PMID 35271311]; BRD1 (BioGRID) [PMID 35271311]; BRD7 (BioGRID) [PMID 35271311]; BRPF1 (BioGRID) [PMID 35271311]; C11orf58 (BioGRID) [PMID 26344197]; CAD (BioGRID) [PMID 35271311]; CBX1 (BioGRID) [PMID 35271311]; CBX2 (BioGRID) [PMID 35271311]; CBX3 (BioGRID) [PMID 35271311]; CBX8 (IntAct/BioGRID) [PMID 21282530, 35271311]; CCT4 (BioGRID) [PMID 35271311]; CCT7 (BioGRID) [PMID 35271311].
HMGN5 interacts with CCT8 (BioGRID) [PMID 35271311]; CHAMP1 (BioGRID) [PMID 35271311]; CHRAC1 (BioGRID) [PMID 35271311]; CUL4A (BioGRID) [PMID 35271311]; CYP1A1 (BioGRID) [PMID 33961781]; DDB1 (BioGRID) [PMID 35271311]; DLGAP4 (IntAct/BioGRID) [PMID 30021884]; EED (BioGRID) [PMID 35271311]; EZH2 (BioGRID) [PMID 35271311]; FAM91A1 (BioGRID) [PMID 35271311]; FASN (BioGRID) [PMID 35271311]; FBXO28 (BioGRID) [PMID 35271311]; FEN1 (BioGRID) [PMID 35271311]; FGD1 (IntAct/BioGRID) [PMID 32203420]; FGD2 (BioGRID) [PMID 32203420]; GLUD1 (BioGRID) [PMID 35271311]; GLYR1 (BioGRID) [PMID 35271311]; GRB2 (BioGRID) [PMID 35831314]; GTF2E2 (IntAct/BioGRID) [PMID 28514442, 33961781]; H1-0 (BioGRID) [PMID 35271311]; H1-10 (BioGRID) [PMID 35271311]; H3-3A (BioGRID) [PMID 36089195]; H3-3B (BioGRID) [PMID 36089195]; H3C13 (BioGRID) [PMID 35271311]; H3C14 (BioGRID) [PMID 35271311].
HMGN5 interacts with H3C15 (BioGRID) [PMID 35271311]; H4C1 (BioGRID) [PMID 30804502, 35271311]; H4C11 (BioGRID) [PMID 30804502, 35271311]; H4C12 (BioGRID) [PMID 30804502, 35271311]; H4C13 (BioGRID) [PMID 30804502, 35271311]; H4C14 (BioGRID) [PMID 30804502, 35271311]; H4C15 (BioGRID) [PMID 30804502, 35271311]; H4C16 (BioGRID) [PMID 30804502, 35271311]; H4C2 (BioGRID) [PMID 30804502, 35271311]; H4C3 (BioGRID) [PMID 30804502, 35271311]; H4C4 (BioGRID) [PMID 30804502, 35271311]; H4C5 (BioGRID) [PMID 30804502, 35271311]; H4C6 (BioGRID) [PMID 30804502, 35271311]; H4C8 (BioGRID) [PMID 30804502, 35271311]; H4C9 (BioGRID) [PMID 30804502, 35271311]; HGS (BioGRID) [PMID 35271311]; HNRNPCL2 (IntAct/BioGRID) [PMID 30021884]; HP1BP3 (BioGRID) [PMID 35271311]; HSPA2 (BioGRID) [PMID 33961781]; HSPB1 (BioGRID) [PMID 26344197]; INCENP (BioGRID) [PMID 35271311]; ING5 (BioGRID) [PMID 35271311]; INTS3 (BioGRID) [PMID 35271311]; KAT6A (BioGRID) [PMID 35271311]; KAT7 (BioGRID) [PMID 35271311].
HMGN5 interacts with KDM1A (BioGRID) [PMID 35271311]; KDM5B (BioGRID) [PMID 35271311]; KIF22 (BioGRID) [PMID 35271311]; KLHL20 (BioGRID) [PMID 33961781]; KMT2A (BioGRID) [PMID 35271311]; LCOR (BioGRID) [PMID 35271311]; LIG3 (BioGRID) [PMID 35271311]; MACROH2A2 (BioGRID) [PMID 35271311]; MBIP (BioGRID) [PMID 35271311]; MCM2 (BioGRID) [PMID 35271311]; MCM4 (BioGRID) [PMID 35271311]; MCM6 (BioGRID) [PMID 35271311]; MCM7 (BioGRID) [PMID 35271311]; MDC1 (BioGRID) [PMID 35271311]; MPHOSPH8 (BioGRID) [PMID 35271311]; MRE11 (BioGRID) [PMID 35271311]; MRPL55 (BioGRID) [PMID 35831314]; MTA1 (BioGRID) [PMID 35271311]; MTF2 (BioGRID) [PMID 35271311]; NAA40 (BioGRID) [PMID 35271311]; NCAPH (BioGRID) [PMID 35271311]; NEDD8-MDP1 (BioGRID) [PMID 35271311]; NEPRO (BioGRID) [PMID 35271311]; NIPBL (BioGRID) [PMID 35271311]; NOTCH1 (IntAct/BioGRID) [PMID 27229929].
HMGN5 interacts with NR2C2 (BioGRID) [PMID 30463901]; NSD2 (BioGRID) [PMID 35271311]; NTHL1 (BioGRID) [PMID 35271311]; NUMA1 (BioGRID) [PMID 35271311]; PARP1 (BioGRID) [PMID 35271311]; PARP2 (BioGRID) [PMID 35271311]; PHF14 (BioGRID) [PMID 35271311]; PHIP (BioGRID) [PMID 35271311]; POGZ (BioGRID) [PMID 35271311]; POLB (BioGRID) [PMID 35271311]; POLR2A (BioGRID) [PMID 35271311]; POLR2B (BioGRID) [PMID 35271311]; POLR2E (BioGRID) [PMID 35271311]; PPHLN1 (BioGRID) [PMID 35271311]; PRDM2 (BioGRID) [PMID 35271311]; PSAT1 (BioGRID) [PMID 35271311]; PSMC3 (BioGRID) [PMID 35271311]; PSMC6 (BioGRID) [PMID 35271311]; PSMD11 (BioGRID) [PMID 35271311]; PSMD12 (BioGRID) [PMID 35271311]; PSMD7 (BioGRID) [PMID 35271311]; PTPN2 (IntAct/BioGRID) [PMID 27880917]; PWWP2A (BioGRID) [PMID 35271311]; RAD21 (BioGRID) [PMID 35271311]; RAD50 (BioGRID) [PMID 35271311].
HMGN5 interacts with RAI1 (BioGRID) [PMID 35271311]; RBBP4 (BioGRID) [PMID 35271311]; RBBP5 (BioGRID) [PMID 35271311]; RCC1 (BioGRID) [PMID 35271311]; RCOR1 (BioGRID) [PMID 35271311]; RPL35A (BioGRID) [PMID 33961781]; RPS27A (BioGRID) [PMID 35271311]; RRP9 (BioGRID) [PMID 26344197]; RSBN1L (BioGRID) [PMID 35271311]; SCAF11 (BioGRID) [PMID 35271311]; SCAPER (BioGRID) [PMID 35271311]; SMARCA1 (BioGRID) [PMID 35271311]; SMARCA5 (BioGRID) [PMID 35271311]; SMARCE1 (BioGRID) [PMID 35271311]; SMC1A (BioGRID) [PMID 35271311]; SMCHD1 (BioGRID) [PMID 35271311]; SNRNP27 (IntAct/BioGRID) [PMID 28514442, 33961781]; SNX27 (BioGRID) [PMID 34315543]; SRCAP (BioGRID) [PMID 35271311]; SUV39H1 (BioGRID) [PMID 35271311]; SUZ12 (BioGRID) [PMID 35271311]; TCP1 (BioGRID) [PMID 35271311]; TNIP1 (BioGRID) [PMID 36898370]; TOP2A (BioGRID) [PMID 35271311]; TOP2B (BioGRID) [PMID 35271311].
HMGN5 interacts with TRIP12 (BioGRID) [PMID 35271311]; UBQLN4 (BioGRID) [PMID 35271311]; USP47 (IntAct/BioGRID) [PMID 28514442, 33961781]; WDR76 (BioGRID) [PMID 35271311]; WIZ (BioGRID) [PMID 35271311]; WNK3 (BioGRID) [PMID 35271311]; XPC (BioGRID) [PMID 35271311]; XRCC1 (BioGRID) [PMID 35271311]; XRCC5 (BioGRID) [PMID 35271311]; ZC3H15 (BioGRID) [PMID 26344197]; ZMYM4 (BioGRID) [PMID 35271311]; ZNF280C (BioGRID) [PMID 35271311]; ZNF512 (BioGRID) [PMID 35271311].